Set: mapre1
Organism: Homo sapiens
Source: Harmonizome dataset GeneRIF Biological Term Annotations
Set type: biological term
Association: gene-biological term associations from literature-supported statements describing functions of genes
Measurement: association by literature curation
microtubule-associated protein, RP/EB family, member 1. The protein encoded by this gene was first identified by its binding to the APC protein which is often mutated in familial and sporadic forms of colorectal cancer. This protein localizes to microtubules, especially the growing ends, in interphase cells. During mitosis, the protein is associated with the centrosomes and spindle microtubules. The protein also associates with components of the dynactin complex and the intermediate chain of cytoplasmic dynein. Because of these associations, it is thought that this protein is involved in the regulation of microtubule structures and chromosome stability. This gene is a member of the RP/EB family. [provided by RefSeq, Jul 2008] (NCBI Entrez Gene Database, 22919)

Genes (4):
- APC (APC regulator of Wnt signaling pathway)
- IGFBP2 (insulin like growth factor binding protein 2)
- LRG1 (leucine rich alpha-2-glycoprotein 1)
- MAPRE1 (microtubule associated protein RP/EB family member 1)
